Organism: Mus musculus
Source: Mouse Genome Informatics, Mammalian Phenotype annotations of single-gene genotypes

Genes whose perturbation gives this phenotype (80):
- Aicda (activation-induced cytidine deaminase): Aicda<tm1Hon>/Aicda<tm1Hon> PMID:11007474; Aicda<tm1Hon>/Aicda<+> PMID:18455451; Aicda<tm3Mnz>/Aicda<+> PMID:18838546; 8 more
- Aplf (aprataxin and PNKP like factor): Aplf<Gt(RRF189)Byg>/Aplf<Gt(RRF189)Byg> PMID:21211721
- Arid3a (AT-rich interaction domain 3A): Arid3a<tm1Pwt>/Arid3a<tm1Pwt> PMID:21199920
- Atm (ataxia telangiectasia mutated): Atm<tm1Awb>/Atm<tm1Awb> PMID:19450527; Atm<tm1Fwa>/Atm<tm1Fwa> PMID:22869596
- Bach2 (BTB and CNC homology, basic leucine zipper transcription factor 2): Bach2<tm1Igar>/Bach2<tm1Igar> PMID:15152264
- Batf (basic leucine zipper transcription factor, ATF-like): Batf<tm1.1Ejt>/Batf<tm1.1Ejt> PMID:20421391
- Bcl3 (B cell leukemia/lymphoma 3): Bcl3<tm1Sbn>/Bcl3<tm1Sbn> PMID:9133427
- Ccr7 (C-C motif chemokine receptor 7): Ccr7<tm1Rfor>/Ccr7<tm1Rfor> PMID:10520991
- Cd28 (CD28 antigen): Cd28<tm1Mak>/Cd28<tm1Mak> PMID:7688139; Cd28<tm1Pjl>/Cd28<tm1Pjl> PMID:12752681; Cd28<tm1Mak>/Cd28<tm1Mak> PMID:15024044
- Cd37 (CD37 antigen): Cd37<tm1Hor>/Cd37<tm1Hor> PMID:10891477
- Cd3e (CD3 antigen, epsilon polypeptide): Cd3e<m1Btlr>/Cd3e<m1Btlr> PMID:22761313
- Cd40lg (CD40 ligand): Cd40lg<tm1Flv>/Cd40lg<tm1Flv> PMID:7882172; Cd40lg<tm1Imx>/Y PMID:7964465; Cd40lg<m1Btlr>/Cd40lg<m1Btlr> PMID:22761313; 1 more
- Cd79a (CD79A antigen (immunoglobulin-associated alpha)): Cd79a<m1Btlr>/Cd79a<m1Btlr> PMID:22761313
- Clptm1l (CLPTM1-like): Clptm1l<tm1d(EUCOMM)Wtsi>/Clptm1l<+> PMID:30042348
- Clta (clathrin light chain A): Clta<tm1.2Fmb>/Clta<tm1.2Fmb> PMID:27540116
- Cr2 (complement receptor 2): Cr2<tm2.1(HLA-A)Crr>/Cr2<tm2.1(HLA-A)Crr> PMID:19706534; Cr2<tm1Hmo>/Cr2<tm1Hmo> PMID:19706534
- Cyld (CYLD lysine 63 deubiquitinase): Cyld<tm1.1Awai>/Cyld<tm1.1Awai> PMID:17923499
- Cyren (cell cycle regulator of NHEJ): Cyren<tm1.1(KOMP)Vlcg>/Cyren<tm1.1(KOMP)Vlcg> PMID:30017584; Cyren<em1Vokh>/Cyren<em1Vokh> PMID:31795137
- Dbr1 (debranching RNA lariats 1): Dbr1<Gt(YTA280)Byg>/Dbr1<+> PMID:25957684
- Dock2 (dedicator of cyto-kinesis 2): Dock2<m1Btlr>/Dock2<m1Btlr> PMID:22761313; Dock2<m2Btlr>/Dock2<m2Btlr> PMID:22761313
- Ercc1 (excision repair cross-complementing rodent repair deficiency, complementation group 1): Ercc1<tm1Jhjh>/Ercc1<tm1Jhjh> PMID:15280420
- Ercc6l2 (excision repair cross-complementing rodent repair deficiency, complementation group 6 like 2): Ercc6l2<em1Mengf>/Ercc6l2<em1Mengf> PMID:32355287; Ercc6l2<em2Mengf>/Ercc6l2<em2Mengf> PMID:32355287
- Esr1 (estrogen receptor 1 (alpha)): Esr1<tm1Ksk>/Esr1<tm1Ksk> PMID:12603601
- Exo1 (exonuclease 1): Exo1<tm2Wed>/Exo1<tm2Wed> PMID:23754438
- Fam72a (family with sequence similarity 72, member A): Fam72a<tm1.1(KOMP)Vlcg>/Fam72a<tm1.1(KOMP)Vlcg> PMID:34819670
- Fli1 (Fli1 proto-oncogene, ETS transcription factor): Fli1<tm1.1Dkw>/Fli1<tm1.1Dkw> PMID:18641300
- H2ax (H2A.X variant histone): H2ax<tm1Nus>/H2ax<tm1Nus> PMID:12810694; H2ax<tm1Fwa>/H2ax<tm1Fwa> PMID:12914700
- Hoxc4 (homeobox C4): Hoxc4<tm2.1Mrc>/Hoxc4<tm2.1Mrc> PMID:19363484
- Icos (inducible T cell co-stimulator): Icos<tm1Mak>/Icos<tm1Mak> PMID:11343123; Icos<tm1.1Wks>/Icos<tm1.1Wks> PMID:19915142
- Icosl (icos ligand): Icosl<tm1Mak>/Icosl<tm1Mak> PMID:12833154
- Ifngr2 (interferon gamma receptor 2): Ifngr2<tm1Pbro>/Ifngr2<tm1Pbro> PMID:9653170
- Igh (immunoglobulin heavy chain complex): Igh<tm1.1Rsky>/Igh<tm1.1Rsky> PMID:17420268; Igh<tm2.1Fwa>/Igh<tm2.1Fwa> PMID:20511552; Igh<tm4.1Cog>/Igh<tm4.1Cog> PMID:22250990; 3 more
- Igh-8 (immunoglobulin heavy chain 8 (heavy chain of IgG3)): Igh-8<tm1Aak>/Igh-8<tm1Aak> PMID:16507599; Igh-8<tm2(Ighg1)Aak>/Igh-8<tm2(Ighg1)Aak> PMID:18077389; Igh-8<tm1.1Aak>/Igh-8<tm1.1Aak> PMID:21378751
- Igha (immunoglobulin heavy constant alpha): Igha<tm2Grh>/Igha<tm2Grh> PMID:8567970
- Ighg1 (immunoglobulin heavy constant gamma 1 (G1m marker)): Ighg1<tm2Cgn>/Ighg1<+> PMID:8438159; Ighg1<tm3Cgn>/Ighg1<+> PMID:7892607
- Ighm (immunoglobulin heavy constant mu): Ighm<tm1Sls>/Ighm<tm1Sls> PMID:11148220; Ighm<tm1.1Aak>/Ighm<tm1.1Aak> PMID:21378751
- Il2 (interleukin 2): Il2<tm1Hor>/Il2<tm1Hor> PMID:8235625
- Il21 (interleukin 21): Il21<tm1Llit>/Il21<tm1Llit> PMID:16979605
- Il2rg (interleukin 2 receptor, gamma chain): Il2rg<tm1Cgn>/Il2rg<tm1Cgn> PMID:7831294; Il2rg<tm1Cgn>/Y PMID:7831294
- Irf4 (interferon regulatory factor 4): Irf4<m1Btlr>/Irf4<m1Btlr> PMID:22761313
- Lta (lymphotoxin A): Lta<tm1Dch>/Lta<tm1Dch> PMID:12446781; Lta<tm1Dch>/Lta<tm1Dch> PMID:16705172; Lta<tm1.1Sned>/Lta<tm1.1Sned> PMID:16705172; 1 more
- Ltb (lymphotoxin B): Ltb<tm1Kpf>/Ltb<tm1Kpf> PMID:12446781; Ltb/Tnf/Lta<tm1Dvk>/Ltb/Tnf/Lta<tm1Dvk> PMID:12446781
- Lyn (Lyn proto-oncogene, Src family tyrosine kinase): Lyn<tm1Tya>/Lyn<tm1Tya> PMID:7584145
- Map3k14 (mitogen-activated protein kinase kinase kinase 14): Map3k14<m1Btlr>/Map3k14<m1Btlr> PMID:22761313; Map3k14<tm1Rds>/Map3k14<tm1Rds> PMID:23023393
- Mdc1 (mediator of DNA damage checkpoint 1): Mdc1<Gt(OST441263)Lex>/Mdc1<Gt(OST441263)Lex> PMID:16427009
- Mir155 (microRNA 155): Mir155<tm1Brd>/Mir155<tm1Brd> PMID:17463290; Mir155<tm1Rsky>/Mir155<tm1Rsky> PMID:18455451
- Mre11a (MRE11A homolog A, double strand break repair nuclease): Mre11a<tm1.1Rchd>/Mre11a<tm1.1Rchd> PMID:21826105
- Msh2 (mutS homolog 2): Msh2<tm1Wed>/Msh2<tm1Wed> PMID:14568978; Msh2<tm1Rak>/Msh2<tm1Rak> PMID:10430621; Msh2<tm1Htr>/Msh2<tm1Htr> PMID:10369687; 1 more
- Nfil3 (nuclear factor, interleukin 3, regulated): Nfil3<tm1Pbro>/Nfil3<tm1Pbro> PMID:20080759
- Nfkb1 (nuclear factor of kappa light polypeptide gene enhancer in B cells 1, p105): Nfkb1<tm1Bal>/Nfkb1<tm1Bal> PMID:8598461
- Nfkb2 (nuclear factor of kappa light polypeptide gene enhancer in B cells 2, p49/p100): Nfkb2<tm1Sbn>/Nfkb2<tm1Sbn> PMID:9432973; Nfkb2<Lym1>/Nfkb2<Lym1> PMID:18025196
- Nfkbid (nuclear factor of kappa light polypeptide gene enhancer in B cells inhibitor, delta): Nfkbid<m1Btlr>/Nfkbid<m1Btlr> PMID:22761313; Nfkbid<tm1a(EUCOMM)Wtsi>/Nfkbid<tm1a(EUCOMM)Wtsi> PMID:22761313
- Nhej1 (non-homologous end joining factor 1): Nhej1<tm1Fwa>/Nhej1<tm1Fwa> PMID:18775323
- Niban3 (niban apoptosis regulator 3): Niban3<tm1Jyw>/Niban3<tm1Jyw> PMID:31412363
- Pms2 (PMS1 homolog2, mismatch repair system component): Pms2<tm1.1Wed>/Pms2<tm1.1Wed> PMID:20624957; Pms2<tm1Lisk>/Pms2<tm1Lisk> PMID:20624957
- Prkdc (protein kinase, DNA activated, catalytic polypeptide): Prkdc<m1Btlr>/Prkdc<m1Btlr> PMID:22761313
- Ptgs2 (prostaglandin-endoperoxide synthase 2): Ptgs2<tm1Unc>/Ptgs2<tm1Unc> PMID:17114452
- Rag1 (recombination activating 1): Rag1<m2Btlr>/Rag1<m2Btlr> PMID:22761313
- Rif1 (replication timing regulatory factor 1): Rif1<Gt(XT0278)Wtsi>/Rif1<Gt(XT0278)Wtsi> PMID:23333305
- Rnf168 (ring finger protein 168): Rnf168<Gt(156B6)Cmhd>/Rnf168<Gt(156B6)Cmhd> PMID:21552324; Rnf168<Gt(405F11)Cmhd>/Rnf168<Gt(405F11)Cmhd> PMID:21552324
- Rnf8 (ring finger protein 8): Rnf8<Gt(RRR260)Byg>/Rnf8<Gt(RRR260)Byg> PMID:20385750; Rnf8<Gt(AS0574)Wtsi>/Rnf8<Gt(AS0574)Wtsi> PMID:20385750; Rnf8<Gt(AS0574)Wtsi>/Rnf8<+> PMID:20385750
- Rragc (Ras-related GTP binding C): Rragc<em1Efe>/Rragc<+> PMID:34260908
- Ruvbl2 (RuvB-like AAA ATPase 2): Ruvbl2<M1Btlr>/Ruvbl2<+> PMID:22761313
- Sesn1 (sestrin 1): Sesn1<tm1a(EUCOMM)Wtsi>/Sesn1<tm1a(EUCOMM)Wtsi> PMID:28114291
- Shld1 (shieldin complex subunit 1): Shld1<em1Nus>/Shld1<em1Nus> PMID:33857404
- Smad7 (SMAD family member 7): Smad7<tm1Rheu>/Smad7<tm1Rheu> PMID:16709837
- Sppl2a (signal peptide peptidase like 2A): Sppl2a<chompB>/Sppl2a<chompB> PMID:23267013
- Stat6 (signal transducer and activator of transcription 6): Stat6<tm1Jni>/Stat6<tm1Jni> PMID:8602264
- Swap70 (SWA-70 protein): Swap70<tm1Jess>/Swap70<tm1Jess> PMID:11500831
- Tnf (tumor necrosis factor): Ltb/Tnf/Lta<tm1Dvk>/Ltb/Tnf/Lta<tm1Dvk> PMID:12446781
- Tnfrsf13b (tumor necrosis factor receptor superfamily, member 13b): Tnfrsf13b<tm1Rjb>/Tnfrsf13b<tm1Rjb> PMID:15630136
- Tnfsf13 (tumor necrosis factor (ligand) superfamily, member 13): Tnfsf13<tm1Geha>/Tnfsf13<tm1Geha> PMID:14988498
- Trp53bp1 (transformation related protein 53 binding protein 1): Trp53bp1<tm1Jc>/Trp53bp1<tm1Jc> PMID:23254285
- Ung (uracil DNA glycosylase): Ung<tm1Tld>/Ung<tm1Tld> PMID:12401169; Ung<tm1Tld>/Ung<tm1Tld> PMID:31795137
- Vav2 (vav guanine nucleotide exchange factor 2): Vav2<tm1Tnr>/Vav2<tm1Tnr> PMID:11376342
- Xrcc5 (X-ray repair complementing 5): Xrcc5<tm1Nus>/Xrcc5<tm1Nus> PMID:12810694
- Zap70 (zeta-chain (TCR) associated protein kinase): Zap70<m1Btlr>/Zap70<m1Btlr> PMID:22761313
- Zc3h12a (zinc finger CCCH type containing 12A): Zc3h12a<tm1Aki>/Zc3h12a<tm1Aki> PMID:19322177
- Zeb1 (zinc finger E-box binding homeobox 1): Zeb1<m1Btlr>/Zeb1<m1Btlr> PMID:22761313
- Zfp574 (zinc finger protein 574): Zfp574<em1Btlr>/Zfp574<em1Btlr> PMID:39047044

Phenotype: abnormal class switch recombination
anomaly in the rearrangement of the heavy chain genes of differentiating B cells such that the initially encoded heavy chain IgM molecule is altered to one encoding IgG, IgA or IgE; normally, this allows the body to produce antibodies with different effector functions
Identifier: MP:0004816
Synonyms: abnormal CSR; abnormal isotype switching
Parent terms: is a abnormal B cell differentiation; is a abnormal B cell physiology
